15381369-Table3
Homo sapiens, Harmonizome dataset GeneSigDB Published Gene Signatures

Study: PMID:15381369
Link: http://genesigdb.org/genesigdb/signaturedetail.jsp?signatureId=15381369-Table3
Set type: PubMedID
Association: gene-PubMedID associations by PubMedID of publication reporting gene signature
Measurement: association by data aggregation

Genes (13):
- CEACAM6 (CEA cell adhesion molecule 6)
- CLDN17 (claudin 17)
- DSG1 (desmoglein 1)
- GPX3 (glutathione peroxidase 3)
- HPGD (15-hydroxyprostaglandin dehydrogenase)
- ID4 (inhibitor of DNA binding 4)
- KRT4 (keratin 4)
- MAL (mal, T cell differentiation protein (MAL blood group))
- NPR3 (natriuretic peptide receptor 3)
- PPP1R3C (protein phosphatase 1 regulatory subunit 3C)
- SCEL (sciellin)
- SPRR3 (small proline rich protein 3)
- TGM3 (transglutaminase 3)
